Organism: Homo sapiens
Source: TransmiR v3, ChIP-seq

Level 2: binding at a promoter supported by high-throughput data (2):
hsa-mir-4461, hsa-mir-4485

Transcription factor: PAX2 (paired box 2)
